DCUN1D1 (Homo sapiens): relations recorded in MSigDB transcription factor motif sets

DCUN1D1 has its expression controlled by ESRRA; HNF1A.